hsa-miR-2115
Homo sapiens, Harmonizome dataset TargetScan Predicted Conserved microRNA Targets

Link: http://www.targetscan.org/cgi-bin/targetscan/vert_70/targetscan.cgi?mirg=hsa-miR-2115
Set type: microRNA
Association: target gene-microRNA associations predicted using conserved miRNA seed sequences
Measurement: association by computational motif search

Genes (345):
RC3H2, BAHD1, PRKCA, CYLD, CPSF7, PLPP6, KCNU1, ORC5, ZKSCAN2, ADAMTS17, TNFAIP1, PIK3C2A, SH2D1A, RIOK1, SKIDA1, PKHD1L1, RAB14, FKBP5, NFIA, MICU3, ATL3, PSAT1, ABHD17A, SYNPR, ACLY,
CENPF, CALB1, PLGRKT, FAM177A1, SNAP23, PDE2A, ASCL1, MBTPS1, KCNIP1, KMT5C, RAB8B, HNRNPA0, ST3GAL3, ALG10B, INTS6L, PPP3CB, RFWD3, PALM2AKAP2, ZNF367, PRMT5, JKAMP, POLD3, ZC4H2, NUDT13, LRATD2,
ATXN2, PIGC, ZFPM2, CRKL, DCDC1, SH3BP5, UAP1, RASSF3, KIAA1549, DEPDC5, ZNF704, TFAP2A, RNF7, FBXL20, ZMYM6, TENT4A, DUT, TGFBR1, LAMP2, MGAT4A, ZFAND5, PIK3R3, ZFP91, KIFC3, MEX3A,
SLC4A8, SEC61A1, SEMA5A, ZNF3, MBD2, TXNDC12, MOB3B, ZSCAN12, NEDD4L, CXCL8, NDFIP1, CHD6, TMEM229B, NEK8, NWD2, KDM4A, RABEP1, NKX3-2, KCNK10, ARID4A, IRS1, JAG1, TGFB3, RCHY1, FAT3,
WDR77, LENG8, ERBIN, PBXIP1, FSCN1, OCRL, DNAJC21, TMEM63C, HMBOX1, USP46, SPRED1, HOXB6, CELF6, ABHD10, ARL11, CALML4, SSBP3, MED23, CD4, STAMBP, LEP, GPANK1, CABP5, PRKAB2, ZNF566,
AFF1, TPCN1, ISG20L2, NEO1, GXYLT1, PCOLCE2, SPICE1, NFIB, SLC25A22, CSMD2, APC, RAB10, AZIN1, CENPL, NIPA1, ANTXR1, LRP4, SCML4, CCL16, CLTB, PAQR8, ATG2B, FGF9, DIP2A, ERBB4,
RPRM, PARN, MYO10, CCDC136, SELENOI, SYNPO, SPRY3, UNKL, NKX2-8, CADM2, NEK9, PSD3, TRIM41, CDIN1, TAOK1, NLRC3, CHMP7, CD86, SIM2, CRLS1, SLA, GOSR2, MXRA7, RNF220, B3GAT1,
NAV2, APOLD1, SV2B, SLITRK3, TNPO2, TMEM43, DGKG, JAZF1, PDSS2, RAP1GAP, RIC8B, HPSE2, ARHGEF6, SLC30A4, P3H2, CLASP1, HOMEZ, SNX33, FZD9, TTC9, ALG9, HES2, PARVA, SRSF3, JMY,
FHL1, CASC3, SYT4, EN2, APH1B, BAZ2B, KIF13B, KLF13, RBM3, SLCO4C1, CHKA, MAU2, LRRC4, BLCAP, DUSP5, PLXNA4, MEF2D, SHROOM4, RFFL, TFDP2, PSD2, CD300LG, LRRC7, TNR, ADIPOR2,
ASIC1, ROR2, KIF3B, CXADR, ESRRG, HMGXB3, CHD5, PROSER1, ALPK3, VANGL1, RAP1GDS1, IP6K1, KDM2A, GRIK3, ARHGAP19, DLGAP2, NFKBIE, CAPN6, CCNT2, AGO1, TTBK1, RTEL1, KPNA6, GPATCH8, ACSL5,
TRIM44, MXD4, GATAD2B, RBM14, ONECUT2, SOX6, PTGS1, MAP3K13, BABAM2, EP400, GPR155, USP54, ADCY9, TSPOAP1, ELL2, PPP1R3B, HNRNPUL1, CNNM4, LINC01600, RNF8, CDK5R2, SH2B3, PPP1R16B, RUNX3, SDC3,
UBTF, LMLN, DCP2, SEMA6B, TFRC, ADGRB1, FAM219A, TUB, GRIP2, EMP1, KBTBD12, ERF, VGLL3, GPRC5A, PDPR, ZMIZ1, FZD2, OPCML, ELK4, FAIM2, FOXP4, MRPL35, ZNF697, PDE4A, ATG7,
STAM2, SLC9A2, HIPK2, AREL1, PURB, SBNO1, ABL2, ZNF652, NAV3, CORO2B, TET3, AGAP2, GIGYF1, TMTC3, DLST, FBXO40, THSD4, GAS7, PABIR1, TEAD1, CYB5B, CDKN2B, PCDH11Y, PCDH11X, CDC25A,
SCN3B, KIF21B, SLC7A6, PCDH17, PRTG, VSTM4, SP1, MMP24, PTPN14, ESS2, MED29, ADRA2B, SHISA9, LASP1, RIMKLA, RAB6B, KCNN3, PAG1, C6orf89, RUBCN
